Organism: Homo sapiens
Source: miEAA, miRBase Seed family mature

microRNAs (1):
hsa-miR-185-3p

microRNA set: GGGGCUG
